Organism: Danio rerio
Source: Alliance of Genome Resources disease annotations
Evidence codes: IEA electronic annotation

Associated genes (1):
- pigv (phosphatidylinositol glycan anchor biosynthesis, class V): implicated via orthology, IEA based on PIGV (Hsa)

Disease: hyperphosphatasia with impaired intellectual development syndrome 1
A hyperphosphatasia with impaired intellectual development syndrome that has material basis in homozygous or compound heterozygous mutation in the PIGV gene on chromosome 1p36.
Identifier: DOID:0070433
Synonyms: GLYCOSYLPHOSPHATIDYLINOSITOL BIOSYNTHESIS DEFECT 2; GPIBD2; HPMRS1; HYPERPHOSPHATASIA WITH INTELLECTUAL DISABILITY SYNDROME 1; Hyperphosphatasia with Mental Retardation Syndrome 1; Mabry syndrome
Parent terms: is a hyperphosphatasia with impaired intellectual development syndrome; is a Hypertelorism; is a Glycosylphosphatidylinositol Deficiency
